# HG-3

Organism: Homo sapiens
Source: Enrichr library DepMap CRISPR GeneDependency CellLines 2023
Set type: genes whose CRISPR knockout reduces the fitness of a cancer cell line
Resource: https://depmap.org/

Genes (540):
AARS2, ABHD11, ABHD15, ABHD17A, ACD, ACSL4, ADAT3, ADRM1, ADSS2, AHCYL1, AIFM1, AK2, AKTIP, ALDH18A1, ALDOC, ANKRA2, ANKRD54, AP3S1, ARID3B, ARMC6, ASCL1, ATIC, ATP1A3, ATP23, ATP5IF1,
ATP5MG, ATP5PF, ATP6V0A2, ATXN7L3, BARD1, BATF, BATF3, BCL9, BCS1L, BRAP, BRCA2, BRD2, BRD7, BRIP1, BRPF1, BTAF1, BZW1, C16orf86, C18ORF21, C1D, C9orf78, CAB39, CACNB3, CAD, CAMLG,
CARM1, CARS2, CASC3, CBARP, CCDC12, CCDC144A, CCDC47, CCND2, CCNL2, CCNT1, CD81, CDIN1, CDK10, CDK6, CDKN2AIP, CDS2, CEACAM6, CENPO, CEP43, CEP55, CEPT1, CERS2, CHCHD3, CLK2, CMC1,
CNN2, CNPY2, COA3, COA7, COA8, COASY, COQ5, COX10, COX11, COX19, COX4I1, COX5B, COX6B1, COX6C, COXFA4, CPAMD8, CTAGE9, CTBP1, CTBP2, CTDSPL2, CUL2, CYB561D1, CYB5B, CYC1, DARS2,
DAXX, DAZAP1, DCPS, DLD, DLST, DNAAF5, DNLZ, DOCK2, DOLPP1, DPM2, DPY30, DRAP1, DSCC1, DUSP22, EBF1, EDC4, EED, EEFSEC, EHMT2, EIF4EBP2, EIF5B, ELOF1, EMC6, EMP2, EP300,
EPB42, EPHA10, ERAL1, ERBB2, EXOC7, F2R, FAAP100, FAM50A, FANCA, FANCD2, FANCI, FANCL, FARS2, FASTKD5, FBXO11, FCHO1, FH, FKBP1A, FLI1, FOXN4, FOXRED1, FPGS, FRG2C, G6PD, GART,
GATB, GDI2, GET1, GET4, GFM1, GFM2, GGN, GGT5, GLRX5, GLS, GLUL, GNG5, GOLGA8R, GOT2, GPAT2, GPI, GPR137, GPR155, GPX2, GRSF1, GTF2I, GTPBP8, H2BC3, H3-4, H3C11,
HAP1, HARS2, HAT1, HCCS, HEATR3, HEMK2, HID1, HK2, HMBS, HMGN1, HNRNPA0, HNRNPA1, HNRNPA2B1, HOXD13, HSD17B10, HSPA14, IDH3A, IFITM2, IFITM5, IGLON5, IKBKG, IMPDH2, INTS14, INTS15, IPO4,
IPO5, IRF2, IRF4, ISCA1, ISYNA1, ITSN2, JUNB, KAT2A, KCTD10, KDM8, KIAA2013, KIF20B, KIR3DL2, KMT2A, KMT2B, KNTC1, KRT15, KRT80, KRTAP10-1, KRTAP10-9, KRTAP9-6, LAGE3, LAMTOR4, LARS2, LCE1B,
LENG1, LIAS, LIG1, LIN54, LRWD1, LST1, LUC7L2, MAP2K7, MAPK1IP1L, MAPK6, MARCHF8, MBD6, MBNL1, MBTPS2, MCMBP, MDM2, MDM4, MED10, MED24, MED7, MEN1, METTL1, METTL15, METTL23, METTL2A,
MGAT5, MICOS10, MICOS13, MIMS1, MIOS, MIPEP, MLX, MMACHC, MMGT1, MRE11, MRM2, MRPL12, MRPL13, MRPL17, MRPL19, MRPL20, MRPL22, MRPL23, MRPL24, MRPL28, MRPL46, MRPL47, MRPL48, MRPL50, MRPL51,
MRPL52, MRPL9, MRPS15, MRPS17, MRPS18B, MRPS2, MRPS25, MRPS27, MRPS28, MRPS31, MRPS6, MRPS7, MSI1, MT2A, MTA2, MTERF4, MTF1, MTHFD1, MTIF3, MTR, MXRA7, MYB, MYBL2, NAA35, NABP2,
NAGLU, NAMPT, NASP, NCDN, NCKAP1L, NDUFA2, NDUFA8, NDUFA9, NDUFB4, NDUFB8, NDUFS1, NDUFS7, NDUFV2, NFATC2IP, NFKBIE, NFRKB, NMNAT1, NR2C2AP, NR6A1, NSMCE1, NSUN4, NUTM2A, ODF4, OLFML3, OR10A4,
OR1D5, OR2V1, OR4K1, ORMDL3, OXSR1, PABIR1, PAGR1, PAK2, PALB2, PARS2, PAX5, PAXIP1, PCNP, PCYT2, PDCD5, PDCD6, PDSS1, PERP, PET117, PFAS, PGLS, PHF20, PHGR1, PIGH, PIK3CD,
PIK3R1, PIK3R4, PMM2, PNKP, POGZ, POLQ, POLR1G, POLR3D, POT1, POU2AF1, POU5F1, PPCDC, PPCS, PPIH, PPM1D, PPOX, PRB2, PRCC, PRKRIP1, PROCA1, PRPF39, PSME1, PTAR1, PTBP1, PTCD1,
PTDSS1, PTP4A2, PTTG1, PYM1, PYURF, QRSL1, RAB6A, RAC3, RALGAPB, RANBP1, RANBP3, RARS2, RBM18, RBPJ, RBSN, REV3L, RFK, RFWD3, RGP1, RHOA, RICTOR, RIPK3, RNASEH2A, RNASEH2C, RNF168,
RNF26, RPRD1B, RPS27L, RRAGC, RSPH9, RTN4IP1, SCAF8, SCO1, SCO2, SDHA, SDHAF2, SDHB, SELENOK, SEPHS2, SEPSECS, SETDB1, SGPP1, SH3GL1, SHMT2, SINHCAF, SLC16A11, SLC19A2, SLC20A1, SLC25A1, SLC25A19,
SLC25A26, SLC2A1, SLC31A1, SLC35G3, SLC38A2, SLC3A2, SLC4A5, SLC4A7, SLC6A6, SLC6A8, SLC7A1, SLC7A5, SLF2, SLX4, SLX9, SMS, SNRPA, SPATA31A7, SPI1, SPIDR, SPINT2, SPMAP1, SRC, SRM, SSBP1,
STAG2, STEEP1, STRIP1, STX4, STXBP3, SUB1, SUPT20H, SUPT7L, SURF4, SUZ12, SYK, SYNCRIP, TACC3, TADA1, TADA2B, TADA3, TAF13, TAF1D, TAF3, TAF5L, TAF6L, TAFAZZIN, TBL1XR1, TEDC1, TEN1,
TFB1M, THAP5, THOC6, TIMM8A, TIPRL, TMEM216, TMEM41B, TMEM50B, TMT1A, TMX2, TPK1, TPRKB, TRMT10C, TRMT61A, TSEN34, TSFM, TUBD1, TUBE1, TUBG2, TWNK, TXNRD1, UBAP2L, UBE2T, UBE2V1, UBIAD1,
UBR5, UCHL5, UFC1, UMPS, UQCC1, UQCC2, UQCR10, UQCR11, UQCRB, USE1, USP18, UTP14A, UXS1, VEZT, VMA21, VPS16, VPS45, VPS52, VTI1B, WAPL, WBP4, WDR48, WDR59, WIPF2, XCL2,
XPR1, XRCC2, YEATS2, YJEFN3, YTHDF2, ZC3H10, ZC3H13, ZC3H3, ZDHHC24, ZFC3H1, ZFP69, ZMYND15, ZNF143, ZNF217, ZNHIT1
